GBP5 (Homo sapiens): relations recorded in curated interaction databases

GBP5 interacts with ACSM1 (IntAct/BioGRID) [PMID 28514442, 33961781]; ADRB2 (IntAct/BioGRID) [PMID 28298427]; APOL2 (IntAct/BioGRID) [PMID 28514442, 33961781]; C1orf159 (IntAct/BioGRID) [PMID 28514442, 33961781]; CPEB1 (IntAct/BioGRID) [PMID 28514442, 33961781]; EPHA4 (IntAct/BioGRID) [PMID 28514442, 33961781]; GBP1 (IntAct/BioGRID) [PMID 21151871, 28514442, 33961781]; GBP2 (IntAct) [PMID 21151871]; GBP3 (IntAct) [PMID 21151871]; GBP4 (IntAct) [PMID 21151871]; IMMT (IntAct/BioGRID) [PMID 30021884]; LCA5L (IntAct/BioGRID) [PMID 30021884]; MCL1 (BioGRID) [PMID 33961781]; SLC22A16 (IntAct/BioGRID) [PMID 28514442, 33961781]; STT3B (IntAct/BioGRID) [PMID 30021884]; SURF1 (IntAct/BioGRID) [PMID 28514442, 33961781].